Organism: Homo sapiens
Source: Harmonizome dataset Reactome Pathways 2024
Set type: pathway
Association: protein-pathway associations from curated pathways
Measurement: association by literature curation

Genes (60):
- H1-1 (H1.1 linker histone, cluster member)
- CCNA2 (cyclin A2)
- KAT5 (lysine acetyltransferase 5)
- CDKN1B (cyclin dependent kinase inhibitor 1B)
- CCNE1 (cyclin E1)
- H2BC15 (H2B clustered histone 15)
- TERF1 (telomeric repeat binding factor 1)
- H2BC21 (H2B clustered histone 21)
- H1-3 (H1.3 linker histone, cluster member)
- H3-4 (H3.4 histone, cluster member)
- TERF2 (telomeric repeat binding factor 2)
- HMGA1 (high mobility group AT-hook 1)
- TERF2IP (TERF2 interacting protein)
- H2BC4 (H2B clustered histone 4)
- H2AC14 (H2A clustered histone 14)
- EP400 (E1A binding protein p400)
- H1-5 (H1.5 linker histone, cluster member)
- RAD50 (RAD50 double strand break repair protein)
- H2BC11 (H2B clustered histone 11)
- H2AC18 (H2A clustered histone 18)
- UBN1 (ubinuclein 1)
- H1-2 (H1.2 linker histone, cluster member)
- H2BC3 (H2B clustered histone 3)
- H2BC14 (H2B clustered histone 14)
- ASF1A (anti-silencing function 1A histone chaperone)
- ACD (ACD shelterin complex subunit and telomerase recruitment factor)
- HIRA (histone cell cycle regulator)
- HMGA2 (high mobility group AT-hook 2)
- ATM (ATM serine/threonine kinase)
- CABIN1 (calcineurin binding protein 1)
- H2BC13 (H2B clustered histone 13)
- H2AB1 (H2A.B variant histone 1)
- H4C1 (H4 clustered histone 1)
- H1-4 (H1.4 linker histone, cluster member)
- RB1 (RB transcriptional corepressor 1)
- H2BC12L (H2B clustered histone 12 like)
- H2BC17 (H2B clustered histone 17)
- CDK2 (cyclin dependent kinase 2)
- H2BC1 (H2B clustered histone 1)
- POT1 (protection of telomeres 1)
- MRE11 (MRE11 double strand break repair nuclease)
- TINF2 (TERF1 interacting nuclear factor 2)
- H2AC6 (H2A clustered histone 6)
- H2BC26 (H2B clustered histone 26)
- NBN (nibrin)
- H2BC12 (H2B clustered histone 12)
- H1-0 (H1.0 linker histone)
- CCNE2 (cyclin E2)
- H2AC4 (H2A clustered histone 4)
- H2AC20 (H2A clustered histone 20)
- H2BC5 (H2B clustered histone 5)
- H2AC7 (H2A clustered histone 7)
- H2BC9 (H2B clustered histone 9)
- H2AX (H2A.X variant histone)
- LMNB1 (lamin B1)
- TP53 (tumor protein p53)
- H2AJ (H2A.J histone)
- CCNA1 (cyclin A1)
- H2AZ2 (H2A.Z variant histone 2)
- CDKN1A (cyclin dependent kinase inhibitor 1A)

Set: DNA Damage/Telomere Stress Induced Senescence
Link: https://reactome.org/PathwayBrowser/#/R-HSA-2559586
